# Classical Phenylketonuria

Organism: Homo sapiens
Source: Harmonizome dataset DisGeNET Gene-Disease Associations
Set type: disease
Association: gene-disease associations curated from genetic association studies
Measurement: genetic association by data aggregation from genome-wide association and other genetic association studies

Genes (42):
AHSA1 AIMP2 ALB APP ASS1 ATR BEST1 CACNA1A CAT CRK DMD FN1 GPX3 GRAP2 GRM5 HBB LAT LRIT1 MAOB MAPK1 MAPK14 MBP MMACHC NQO1 OXCT1
PAH PAM PELI1 POLDIP2 POLG PRDM6 PTS QDPR RNF19A SHCBP1 SLC22A5 SLC38A7 SLC7A5 SOD1 SPR TH TTR

Link: https://www.disgenet.org/browser/0/1/0/C0751434
